Curated Gene Ontology annotations of one organism (part 1 of 3)
Evidence codes: IC inferred by curator; IDA direct assay; ISS sequence or structural similarity; ND no data; TAS traceable author statement

COG complex (cellular component, GO:0017119)
- Cog3 (Conserved oligomeric Golgi complex subunit 3): part of, ISS

Golgi apparatus (cellular component, GO:0005794)
- Tango7 (Eukaryotic translation initiation factor 3 subunit M): located in, ISS
- Papst2 (Adenosine 3'-phospho 5'-phosphosulfate transporter 2): located in, ISS

Golgi membrane (cellular component, GO:0000139)
- GA17744 (Post-GPI attachment to proteins factor 2): located in, ISS
- gammaCop (Coatomer subunit gamma): located in, ISS
- syd (JNK-interacting protein 3): located in, ISS
- wls (Protein wntless): located in, ISS
- betaCOP (Coatomer subunit beta): located in, ISS
- GA13490 (Protein DOP1 homolog): located in, ISS

MCM complex (cellular component, GO:0042555)
- Mcm6 (DNA replication licensing factor Mcm6): part of, ISS

NMDA selective glutamate receptor complex (cellular component, GO:0017146)
- Nmdar1 (Glutamate [NMDA] receptor subunit 1): part of, ISS

Ndc80 complex (cellular component, GO:0031262)
- Spc25 (Kinetochore protein Spc25): part of, ISS

Nem1-Spo7 phosphatase complex (cellular component, GO:0071595)
- l(1)G0269 (CTD nuclear envelope phosphatase 1 homolog): part of, ISS

NuA4 histone acetyltransferase complex (cellular component, GO:0035267)
- rept (RuvB-like helicase 2): part of, ISS

P granule (cellular component, GO:0043186)
- mael1 (Protein maelstrom 1): located in, ISS
- mael2 (Protein maelstrom 2): located in, ISS

PR-DUB complex (cellular component, GO:0035517)
- caly (Ubiquitin carboxyl-terminal hydrolase calypso): part of, ISS

PeBoW complex (cellular component, GO:0070545)
- GA19813 (Ribosome biogenesis protein WDR12 homolog): part of, ISS

RNA polymerase III complex (cellular component, GO:0005666)
- Coq2 (4-hydroxybenzoate polyprenyltransferase, mitochondrial): part of, ISS

Ragulator complex (cellular component, GO:0071986)
- GA13399 (Ragulator complex protein LAMTOR4 homolog): part of, ISS

SAGA complex (cellular component, GO:0000124)
- e(y)2 (Enhancer of yellow 2 transcription factor): part of, ISS
- Sgf11 (SAGA-associated factor 11 homolog): part of, ISS

SCAR complex (cellular component, GO:0031209)
- Cyfip (Cytoplasmic FMR1-interacting protein): part of, ISS

SMC loading complex (cellular component, GO:0032116)
- GA18027 (MAU2 chromatid cohesion factor homolog): part of, ISS

U2-type catalytic step 1 spliceosome (cellular component, GO:0071006)
- Syf2 (Pre-mRNA-splicing factor Syf2): part of, ISS

U2-type catalytic step 2 spliceosome (cellular component, GO:0071007)
- Syf2: part of, ISS

U2-type post-mRNA release spliceosomal complex (cellular component, GO:0071008)
- Syf2: part of, ISS

U2-type prespliceosome (cellular component, GO:0071004)
- Syf2: part of, ISS

adherens junction (cellular component, GO:0005912)
- Moe (Moesin/ezrin/radixin homolog 1): located in, ISS
- arm (Armadillo segment polarity protein): located in, ISS

apicolateral plasma membrane (cellular component, GO:0016327)
- GA18377 (Coiled-coil and C2 domain-containing protein 1-like): located in, ISS

autosome (cellular component, GO:0030849)
- tef (Protein teflon): located in, ISS

axonemal microtubule (cellular component, GO:0005879)
- GA18687 (Tetratricopeptide repeat protein 30 homolog): located in, ISS

axoneme (cellular component, GO:0005930)
- dtr (Dynein axonemal assembly factor 1 homolog): located in, ISS

cellular_component (cellular component, GO:0005575)
- GA18401 (Cytokine-like nuclear factor N-PAC): is active in, ND
- GA25918 (FHIP family protein GA25918): is active in, ND
- Cisd2 (CDGSH iron-sulfur domain-containing protein 2 homolog): is active in, ND
- GA14893 (CIMIP2 protein GA14893): is active in, ND
- GA21225 (Zinc finger CCCH domain-containing protein 15 homolog): is active in, ND
- GA20428 (U6 small nuclear RNA (adenine-(43)-N(6))-methyltransferase): is active in, ND
- GA12348 (OCIA domain-containing protein 1): is active in, ND
- GA19679 (Threonylcarbamoyladenosine tRNA methylthiotransferase): is active in, ND
- GA12631 (Protein OPI10 homolog): is active in, ND
- GA15091 (Protein GDAP2 homolog): is active in, ND
- GA11319 (Adenosine deaminase-like protein): is active in, ND
- GA15549 (NAD(P)H-hydrate epimerase): is active in, ND
- clu (Protein clueless): is active in, ND
- GA21586 (WSCD family member GA21586): is active in, ND
- GA18140 (L-asparaginase-like protein GA18140): is active in, ND
- RpL17 (Large ribosomal subunit protein uL22): is active in, ND
- GA21628 (UPF0389 protein GA21628): is active in, ND
- RpS11 (Small ribosomal subunit protein uS17): is active in, ND
- RpL18 (Large ribosomal subunit protein eL18): is active in, ND
- GA19338 (Co-chaperone protein HGH1 homolog): is active in, ND
- GA20914 (Dymeclin): is active in, ND
- GA10313 (Glutathione S-transferase C-terminal domain-containing protein homolog): is active in, ND
- GA17575 (Protein ST7 homolog): is active in, ND
- GA20843 (LMBR1 domain-containing protein 2 homolog): is active in, ND
- GA15215 (LanC-like protein 3 homolog): is active in, ND
- GA16561 (Glycosyltransferase 25 family member): is active in, ND
- GA16263 (Protein KRTCAP2 homolog): is active in, ND
- GA18864 (Esterase GA18864): is active in, ND
- GA11364 (Neuferricin homolog): is active in, ND
- GA13204 (WD repeat-containing protein 55 homolog): is active in, ND
- GA13060 (Kinesin-like protein GA13060): is active in, ND
- GA15401 (eEF1A lysine and N-terminal methyltransferase homolog): is active in, ND
- GA13490: is active in, ND
- cue (Protein cueball): is active in, ND
- GA10892 (Mannose-1-phosphate guanylyltransferase catalytic subunit beta): is active in, ND
- GA12762 (Tetratricopeptide repeat protein 36 homolog): is active in, ND
- GA11514 (Protein FAM50 homolog): is active in, ND
- cbx (Protein crossbronx): is active in, ND
- GA18377: is active in, ND
- mon2 (Protein MON2 homolog): is active in, ND
- GA17706 (RRP15-like protein): is active in, ND
- GA22888 (NFU1 iron-sulfur cluster scaffold homolog, mitochondrial): is active in, ND
- GA16587 (Probable RNA-binding protein EIF1AD): is active in, ND
- GA14202 (Protein crossbronx-like): is active in, ND
- GA18415 (Protein mab-21-like): is active in, ND
- GA10450 (GTP-binding protein 10 homolog): is active in, ND
- mab-21 (Protein mab-21): is active in, ND
- GA19395 (PITH domain-containing protein GA19395): is active in, ND
- WDY (WD repeat-containing protein on Y chromosome): is active in, ND
- GA18292 (Ubiquitin thioesterase OTU1): is active in, ND
- esn (Protein espinas): is active in, ND
- GA22148 (Coiled-coil domain-containing protein 22 homolog): is active in, ND
- GA18838 (Zinc finger protein-like 1 homolog): is active in, ND

centrosome (cellular component, GO:0005813)
- spas (Spastin): located in, ISS

chromatin (cellular component, GO:0000785)
- GA18027: located in, ISS
- caly: located in, ISS

chromosome (cellular component, GO:0005694)
- GA18401: located in, ISS
- pont (RuvB-like helicase 1): located in, ISS
- rept: located in, ISS
- Mat89Ba (Nucleolar protein 6): located in, ISS
- Ssrp (FACT complex subunit Ssrp1): located in, ISS

cilium (cellular component, GO:0005929)
- GA18687: located in, ISS

clathrin-coated pit (cellular component, GO:0005905)
- alpha-Adaptin (AP-2 complex subunit alpha): located in, ISS

condensed nuclear chromosome (cellular component, GO:0000794)
- Mat89Ba: located in, ISS

cytoplasm (cellular component, GO:0005737)
- ck (Myosin-VIIa): located in, ISS
- mael1: located in, ISS
- ric8a (Chaperone Ric-8): located in, ISS
- lig (Protein lingerer): located in, ISS
- bora (Protein aurora borealis): located in, ISS
- l(1)G0269: located in, ISS
- thr (Protein three rows): located in, ISS
- GA13929 (Putative inositol monophosphatase 3): located in, ISS
- Atx2 (Ataxin-2 homolog): located in, ISS
- Pabp2 (Polyadenylate-binding protein 2): located in, ISS
- Fadd (Fas-associated death domain protein): located in, ISS
- RpS21 (Small ribosomal subunit protein eS21): located in, ISS
- gammaCop: located in, ISS
- EndoA (Endophilin-A): located in, ISS
- wuho (tRNA (guanine-N(7)-)-methyltransferase non-catalytic subunit wuho): located in, ISS
- GA19338: located in, ISS
- chrb (Protein charybde): located in, ISS
- Gnpda (Glucosamine-6-phosphate deaminase): located in, ISS
- Mob1 (MOB kinase activator-like 2): located in, ISS
- PrBP (Probable cGMP 3',5'-cyclic phosphodiesterase subunit delta): located in, ISS
- GA20639 (Probable isoaspartyl peptidase/L-asparaginase GA20639): located in, ISS
- GA17800 (Leishmanolysin-like peptidase): located in, ISS
- GA17951 (Tumor necrosis factor alpha-induced protein 8-like protein): located in, ISS
- twf (Twinfilin): located in, ISS
- betaCOP: located in, ISS
- asun (Protein asunder): located in, ISS
- trc (Serine/threonine-protein kinase tricornered): located in, ISS
- Art4 (Histone-arginine methyltransferase CARMER): located in, ISS
- nkd (Protein naked cuticle): located in, ISS
- hh-1 (Protein hedgehog): located in, ISS
- king-tubby (Protein king tubby): located in, ISS
- Tctp (Translationally-controlled tumor protein homolog): located in, ISS
- PNGase (Peptide-N(4)-(N-acetyl-beta-glucosaminyl)asparagine amidase): located in, ISS
- cry (Cryptochrome-1): located in, ISS
- Anp32a (Acidic leucine-rich nuclear phosphoprotein 32 family member A): located in, ISS
- Aats-cys (Cysteine--tRNA ligase, cytoplasmic): located in, ISS
- foxo (Forkhead box protein O): located in, ISS
- GA18377: located in, ISS
- Dredd (Caspase-8): located in, ISS
- cos (Kinesin-like protein costa): located in, ISS
- mael2: located in, ISS
- GA15597 (Protein LST8 homolog): located in, ISS
- Cyfip: located in, ISS

cytoplasmic microtubule (cellular component, GO:0005881)
- Tctp: located in, ISS (existence overlaps mitotic cell cycle)

cytosol (cellular component, GO:0005829)
- GA12041 (Adenylyltransferase and sulfurtransferase MOCS3-2): located in, ISS
- Nubp1 (Cytosolic Fe-S cluster assembly factor Nubp1 homolog): located in, ISS
- GA10142 (Cytoplasmic tRNA 2-thiolation protein 2): located in, ISS
- Mocs2B (Molybdopterin synthase catalytic subunit): located in, ISS
- GA24966 (Adenylyltransferase and sulfurtransferase MOCS3-1): located in, ISS
- GA20807 (Cytoplasmic tRNA 2-thiolation protein 1): located in, ISS
- Gapvd1 (GTPase-activating protein and VPS9 domain-containing protein 1): located in, ISS

dynactin complex (cellular component, GO:0005869)
- DCTN2-p50 (Dynactin subunit 2): part of, ISS

early endosome (cellular component, GO:0005769)
- Gapvd1: located in, ISS

endomembrane system (cellular component, GO:0012505)
- Madm (Nuclear receptor-binding protein homolog): located in, ISS

endoplasmic reticulum (cellular component, GO:0005783)
- rt (Protein O-mannosyltransferase 1): located in, ISS
- gammaCop: located in, ISS
- SERCA (Calcium-transporting ATPase sarcoplasmic/endoplasmic reticulum type): located in, ISS
- Anp32a: located in, ISS
- tw (Protein O-mannosyl-transferase 2): located in, ISS

endoplasmic reticulum lumen (cellular component, GO:0005788)
- rumi (O-glucosyltransferase rumi): located in, ISS

endoplasmic reticulum membrane (cellular component, GO:0005789)
- GA17744: located in, ISS
- l(1)G0269: located in, ISS
- jagn (Protein jagunal): located in, ISS
- wls: located in, ISS
- Ddrgk1 (DDRGK domain-containing protein 1): located in, ISS
- sws (Neuropathy target esterase sws): located in, ISS; is active in, ISS

endosome (cellular component, GO:0005768)
- hook (Protein hook): located in, ISS
- GA18377: located in, ISS

endosome membrane (cellular component, GO:0010008)
- wls: located in, ISS

eukaryotic translation initiation factor 3 complex (cellular component, GO:0005852)
- eIF3d1 (Eukaryotic translation initiation factor 3 subunit D-1): part of, ISS
- eIF3d2 (Eukaryotic translation initiation factor 3 subunit D-2): part of, ISS
- eIF3-S10 (Eukaryotic translation initiation factor 3 subunit A): part of, ISS
- eIF3b (Eukaryotic translation initiation factor 3 subunit B): part of, ISS

extracellular region (cellular component, GO:0005576)
- TotX (Protein Turandot X): located in, ISS
- Dsk (Drosulfakinins): located in, ISS
- Manf (Mesencephalic astrocyte-derived neurotrophic factor homolog): located in, ISS
- npf (Neuropeptide F): located in, ISS
- GA14587 (Zinc carboxypeptidase A 1): located in, ISS
- Tk (Tachykinins): located in, ISS
- capa (Cardio acceleratory peptide 2b): located in, ISS
- Crz (Pro-corazonin): located in, ISS
- sNPF (Short neuropeptide F): located in, ISS
- Vm32E (Vitelline membrane protein Vm32E): located in, ISS
- TotZ (Protein Turandot Z): located in, ISS

female germ cell nucleus (cellular component, GO:0001674)
- wuho: located in, ISS

histone deacetylase complex (cellular component, GO:0000118)
- Sap30 (Histone deacetylase complex subunit SAP30 homolog): part of, ISS

lysosome (cellular component, GO:0005764)
- GA14866 (Putative N(4)-(beta-N-acetylglucosaminyl)-L-asparaginase GA14866): located in, ISS
- GA13399: located in, ISS
- psidin (Phagocyte signaling-impaired protein): located in, ISS

male germ cell nucleus (cellular component, GO:0001673)
- wuho: located in, ISS

mediator complex (cellular component, GO:0016592)
- MED26 (Mediator of RNA polymerase II transcription subunit 26): part of, ISS
- MED28 (Mediator of RNA polymerase II transcription subunit 28): part of, ISS
- MED30 (Mediator of RNA polymerase II transcription subunit 30): part of, ISS
- CycC (Cyclin-C): part of, ISS
- MED14 (Mediator of RNA polymerase II transcription subunit 14): part of, ISS
- MED9 (Mediator of RNA polymerase II transcription subunit 9): part of, ISS

membrane (cellular component, GO:0016020)
- GA21854 (Protein adenylyltransferase Fic): located in, ISS
- EndoA: located in, ISS
- Ras85D (Ras-like protein 1): located in, ISS
- Pde6 (cGMP-specific 3',5'-cyclic phosphodiesterase): located in, ISS
- iHog (Interference hedgehog): located in, ISS
- Gapvd1: located in, ISS

membrane raft (cellular component, GO:0045121)
- qvr (UPAR/Ly6 domain-containing protein qvr): located in, ISS

microtubule associated complex (cellular component, GO:0005875)
- unc-104 (Kinesin-like protein unc-104): part of, ISS
- Klp68D (Kinesin-like protein Klp68D): part of, ISS

mitochondrial inner membrane (cellular component, GO:0005743)
- GA14609 (Essential MCU regulator, mitochondrial): located in, ISS
- GA14342 (Mitochondrial GTPase 1): located in, ISS
- Coq2: located in, ISS
- mt:CoII (Cytochrome c oxidase subunit 2): located in, ISS

mitochondrial intermembrane space (cellular component, GO:0005758)
- HtrA2 (Serine protease HTRA2, mitochondrial): located in, ISS

mitochondrial large ribosomal subunit (cellular component, GO:0005762)
- mRpL24 (Large ribosomal subunit protein uL24m): part of, ISS
- mRpL10 (Large ribosomal subunit protein uL10m): part of, ISS
- mRpL22 (Large ribosomal subunit protein uL22m): part of, ISS
- mRpL52 (Large ribosomal subunit protein mL52): part of, ISS
- mRpL41 (Large ribosomal subunit protein mL41): part of, ISS
- mRpL51 (Large ribosomal subunit protein mL51): part of, ISS

mitochondrial matrix (cellular component, GO:0005759)
- GA22038 (ATP-dependent RNA helicase SUV3 homolog, mitochondrial): located in, ISS
- mtTFB1 (Dimethyladenosine transferase 1, mitochondrial): located in, ISS

mitochondrial membrane (cellular component, GO:0031966)
- HtrA2: located in, ISS

mitochondrial outer membrane (cellular component, GO:0005741)
- Miro (Mitochondrial Rho GTPase): located in, ISS

mitochondrion (cellular component, GO:0005739)
- mRpL24: located in, ISS
- retm (Protein real-time): located in, ISS
- GA22038: located in, ISS
- GA25039 (Succinate dehydrogenase assembly factor 2-A, mitochondrial): located in, ISS
- mRpL10: located in, ISS
- GA14712 (Probable methylmalonate-semialdehyde/malonate-semialdehyde dehydrogenase [acylating], mitochondrial): located in, ISS
- mRpL22: located in, ISS
- mRpL52: located in, ISS
- GA24523 (Succinate dehydrogenase assembly factor 2-B, mitochondrial): located in, ISS
- Coq2: located in, ISS
- mRpL41: located in, ISS
- GA17444 (Probable hydroxyacid-oxoacid transhydrogenase, mitochondrial): located in, ISS
- mRpL51: located in, ISS

molybdopterin synthase complex (cellular component, GO:1990140)
- Mocs2B: part of, ISS

muscle myosin complex (cellular component, GO:0005859)
- Mlc1 (Myosin alkali light chain 1): part of, ISS PMID:3106119

neuromuscular junction (cellular component, GO:0031594)
- wls: located in, ISS
- Fsn (F-box/SPRY domain-containing protein 1): located in, ISS

nuclear envelope (cellular component, GO:0005635)
- l(1)G0269: located in, ISS
- nrm (Nurim homolog): located in, ISS

nuclear membrane (cellular component, GO:0031965)
- l(1)G0269: located in, ISS

nuclear pore (cellular component, GO:0005643)
- e(y)2: part of, ISS

nucleolus (cellular component, GO:0005730)
- l(1)G0004 (RNA-binding protein pno1): located in, ISS
- GA18135 (Pescadillo homolog): located in, ISS
- Usp36 (Ubiquitin carboxyl-terminal hydrolase 36): located in, ISS

nucleoplasm (cellular component, GO:0005654)
- Eaf (Ell-associated factor Eaf): located in, ISS
- GA18135: located in, ISS
- GA18027: located in, ISS
- Ars2 (Serrate RNA effector molecule homolog): located in, ISS

nucleus (cellular component, GO:0005634)
- lilli (AF4/FMR2 family member lilli): located in, ISS
- tef: located in, ISS
- ken (Transcription factor Ken): located in, ISS
- exd (Homeobox protein extradenticle): located in, ISS
- mael1: located in, ISS
- GA17940 (Regulator of telomere elongation helicase 1 homolog): located in, ISS
- rno (PHD finger protein rhinoceros): located in, ISS
- bora: located in, ISS
- danr (Protein distal antenna-related): located in, ISS
- Eaf: located in, ISS
- Pabp2: located in, ISS
- wuho: located in, ISS
- pont: located in, ISS
- Gen (Flap endonuclease GEN): located in, ISS
- PrBP: located in, ISS
- kay (Transcription factor kayak): located in, ISS
- okr (DNA repair and recombination protein RAD54-like): located in, ISS
- unpg (Homeobox protein unplugged): located in, ISS
- GA27866 (Bifunctional lysine-specific demethylase and histidyl-hydroxylase NO66): located in, ISS
- ATbp (AT-rich binding protein): located in, ISS
- Spc25: located in, ISS
- ohgt (Protein cereblon): located in, ISS
- WRNexo (3'-5' exonuclease): located in, ISS
- rept: located in, ISS
- asun: located in, ISS
- trc: located in, ISS
- Art4: located in, ISS
- nkd: located in, ISS
- hh-1: located in, ISS
- GA18027: located in, ISS
- king-tubby: located in, ISS
- caly: located in, ISS
- dan (Protein distal antenna): located in, ISS
- fl(2)d (Pre-mRNA-splicing regulator female-lethal(2)D): located in, ISS
- cry: located in, ISS
- Anp32a: located in, ISS
- foxo: located in, ISS
- vir (Protein virilizer): located in, ISS
- DBR1 (Lariat debranching enzyme): located in, ISS
- Sfmbt (Polycomb protein Sfmbt): located in, ISS
- Mcm6: located in, ISS
- Ssrp: located in, ISS
- mael2: located in, ISS
- Syf2: located in, ISS

oligosaccharyltransferase complex (cellular component, GO:0008250)
- GA24324 (Dolichyl-diphosphooligosaccharide--protein glycosyltransferase subunit 4): part of, ISS

perinuclear region of cytoplasm (cellular component, GO:0048471)
- mael1: located in, ISS
- Anp32a: located in, ISS
- mael2: located in, ISS

plasma membrane (cellular component, GO:0005886)
- Moe: located in, ISS
- alpha-Adaptin: located in, ISS
- Nmdar1: located in, ISS
- NAAT1 (Sodium-dependent nutrient amino acid transporter 1): located in, IC PMID:18718864
- otk (Tyrosine-protein kinase-like otk): located in, ISS
- wls: located in, ISS
- moody (G protein-coupled receptor moody): located in, ISS
- Ras85D: located in, ISS
- twf: located in, ISS
- G-salpha60A (Guanine nucleotide-binding protein G(s) subunit alpha): located in, ISS
- qvr: located in, ISS
- pk (Protein prickle): located in, ISS
- hh-1: located in, ISS
- Snmp1 (Sensory neuron membrane protein 1): located in, ISS
- Tret1 (Facilitated trehalose transporter Tret1): located in, ISS
- Pde6: located in, ISS

polytene chromosome (cellular component, GO:0005700)
- Set8 (Histone-lysine N-methyltransferase Set8): located in, ISS

postsynaptic density (cellular component, GO:0014069)
- Nmdar1: located in, ISS

postsynaptic membrane (cellular component, GO:0045211)
- Nmdar1: located in, ISS
- wls: located in, ISS

presynapse (cellular component, GO:0098793)
- ric8a: located in, ISS

presynaptic membrane (cellular component, GO:0042734)
- wls: located in, ISS

ribonucleoprotein complex (cellular component, GO:1990904)
- mRpL10: part of, ISS
- mRpL41: part of, ISS

ribosome (cellular component, GO:0005840)
- RpS21: located in, ISS

rough endoplasmic reticulum (cellular component, GO:0005791)
- RpS21: located in, ISS

sarcoplasmic reticulum (cellular component, GO:0016529)
- SERCA: located in, ISS

small-subunit processome (cellular component, GO:0032040)
- Mat89Ba: part of, ISS

synapse (cellular component, GO:0045202)
- hook: located in, ISS
- Fsn: located in, ISS

synaptic vesicle membrane (cellular component, GO:0030672)
- wls: located in, ISS

tRNA-intron endonuclease complex (cellular component, GO:0000214)
- cbc (Protein CLP1 homolog): part of, ISS

trans-Golgi network transport vesicle (cellular component, GO:0030140)
- syd: located in, ISS

transcription regulator complex (cellular component, GO:0005667)
- exd: part of, ISS

vesicle (cellular component, GO:0031982)
- DCTN2-p50: located in, ISS

2 iron, 2 sulfur cluster binding (molecular function, GO:0051537)
- ry (Xanthine dehydrogenase): enables, ISS

2-oxoglutarate-dependent dioxygenase activity (molecular function, GO:0016706)
- GA27866: enables, ISS

3',5'-cyclic-GMP phosphodiesterase activity (molecular function, GO:0047555)
- Pde6: enables, ISS

Organism: Drosophila pseudoobscura pseudoobscura
